Set: PMC5787233-12864 2017 4422 MOESM2 ESM.xlsx-Sheet2-ARID3A ARID3A
Species: Homo sapiens
Database: Enrichr library Rummagene transcription factors
Study: PMC5787233
Set type: gene sets mined from supplementary tables of open-access papers
Resource: https://rummagene.com/

Genes (104):
- ATF1 (activating transcription factor 1)
- ATF2 (activating transcription factor 2)
- ATF3 (activating transcription factor 3)
- BACH1 (BTB domain and CNC homolog 1)
- BATF (basic leucine zipper ATF-like transcription factor)
- BCL11A (BCL11 transcription factor A)
- BCL3 (BCL3 transcription coactivator)
- BCLAF1 (BCL2 associated transcription factor 1)
- BHLHE40 (basic helix-loop-helix family member e40)
- BRCA1 (BRCA1 DNA repair associated)
- CEBPB (CCAAT enhancer binding protein beta)
- CEBPD (CCAAT enhancer binding protein delta)
- CTBP2 (C-terminal binding protein 2)
- CTCF (CCCTC-binding factor)
- CTCFL (CCCTC-binding factor like)
- E2F1 (E2F transcription factor 1)
- E2F4 (E2F transcription factor 4)
- E2F6 (E2F transcription factor 6)
- EBF1 (EBF transcription factor 1)
- EGR1 (early growth response 1)
- ELF1 (E74 like ETS transcription factor 1)
- ELK1 (ETS transcription factor ELK1)
- ELK4 (ETS transcription factor ELK4)
- ETS1 (ETS proto-oncogene 1, transcription factor)
- FOS (Fos proto-oncogene, AP-1 transcription factor subunit)
- FOSL1 (FOS like 1, AP-1 transcription factor subunit)
- FOSL2 (FOS like 2, AP-1 transcription factor subunit)
- FOXA1 (forkhead box A1)
- FOXA2 (forkhead box A2)
- FOXM1 (forkhead box M1)
- GABPA (GA binding protein transcription factor subunit alpha)
- GATA1 (GATA binding protein 1)
- GATA2 (GATA binding protein 2)
- HNF4A (hepatocyte nuclear factor 4 alpha)
- HNF4G (hepatocyte nuclear factor 4 gamma)
- IKZF1 (IKAROS family zinc finger 1)
- IRF1 (interferon regulatory factor 1)
- IRF3 (interferon regulatory factor 3)
- IRF4 (interferon regulatory factor 4)
- JUN (Jun proto-oncogene, AP-1 transcription factor subunit)
- JUNB (JunB proto-oncogene, AP-1 transcription factor subunit)
- JUND (JunD proto-oncogene, AP-1 transcription factor subunit)
- MAFF (MAF bZIP transcription factor F)
- MAFK (MAF bZIP transcription factor K)
- MAX (MYC associated transcriptional regulator X)
- MAZ (MYC associated zinc finger protein)
- MEF2A (myocyte enhancer factor 2A)
- MEF2C (myocyte enhancer factor 2C)
- MTA3 (metastasis associated 1 family member 3)
- MXI1 (MAX interactor 1, dimerization protein)
- MYBL2 (MYB proto-oncogene like 2)
- NANOG (Nanog homeobox)
- NANOGP1 (Nanog homeobox pseudogene 1)
- NANOGP8 (Nanog homeobox retrogene P8)
- NFATC1 (nuclear factor of activated T cells 1)
- NFE2 (nuclear factor, erythroid 2)
- NFIC (nuclear factor I C)
- NFYA (nuclear transcription factor Y subunit alpha)
- NFYB (nuclear transcription factor Y subunit beta)
- NR2C2 (nuclear receptor subfamily 2 group C member 2)
- NR2F2 (nuclear receptor subfamily 2 group F member 2)
- NRF1 (nuclear respiratory factor 1)
- PAX5 (paired box 5)
- PBX3 (PBX homeobox 3)
- PML (PML nuclear body scaffold)
- POU2F2 (POU class 2 homeobox 2)
- POU5F1 (POU class 5 homeobox 1)
- POU5F1B (POU class 5 homeobox 1B)
- PRDM1 (PR/SET domain 1)
- RCOR1 (REST corepressor 1)
- RELA (RELA proto-oncogene, NF-kB subunit)
- REST (RE1 silencing transcription factor)
- RFX5 (regulatory factor X5)
- RUNX3 (RUNX family transcription factor 3)
- RXRA (retinoid X receptor alpha)
- SIX5 (SIX homeobox 5)
- SP1 (Sp1 transcription factor)
- SP2 (Sp2 transcription factor)
- SP4 (Sp4 transcription factor)
- SPI1 (Spi-1 proto-oncogene)
- SREBF1 (sterol regulatory element binding transcription factor 1)
- SRF (serum response factor)
- STAT1 (signal transducer and activator of transcription 1)
- STAT2 (signal transducer and activator of transcription 2)
- STAT3 (signal transducer and activator of transcription 3)
- STAT5A (signal transducer and activator of transcription 5A)
- TAL1 (TAL bHLH transcription factor 1, erythroid differentiation factor)
- TCF12 (transcription factor 12)
- TCF3 (transcription factor 3)
- TCF7L2 (transcription factor 7 like 2)
- TEAD4 (TEA domain transcription factor 4)
- TFAP2A (transcription factor AP-2 alpha)
- TFAP2C (transcription factor AP-2 gamma)
- THAP1 (THAP domain containing 1)
- USF1 (upstream transcription factor 1)
- USF2 (upstream transcription factor 2, c-fos interacting)
- WRNIP1 (WRN helicase interacting protein 1)
- YY1 (YY1 transcription factor)
- ZBTB33 (zinc finger and BTB domain containing 33)
- ZBTB7A (zinc finger and BTB domain containing 7A)
- ZEB1 (zinc finger E-box binding homeobox 1)
- ZNF143 (zinc finger protein 143)
- ZNF263 (zinc finger protein 263)
- ZNF274 (zinc finger protein 274)
